Organism: Mus musculus
Source: MouseCyc, ConsensusPathDB

Genes (7):
- Inpp1 (inositol polyphosphate-1-phosphatase)
- Inpp5a (inositol polyphosphate-5-phosphatase A)
- Inpp5b (inositol polyphosphate-5-phosphatase B)
- Inpp5d (inositol polyphosphate-5-phosphatase D)
- Inpp5f (inositol polyphosphate-5-phosphatase F)
- Inpp5j (inositol polyphosphate 5-phosphatase J)
- Inpp5k (inositol polyphosphate 5-phosphatase K)

Pathway: D-myo-inositol (1,4,5)-trisphosphate degradation
